# Nodding spasm

Organism: Homo sapiens
Source: DisGeNET, all sources
Class: Disease or Syndrome

Score 0.3 or more (6):
CRH, HSD17B4, POMC, TSC1, TSC2, UPB1

Score 0.1 to 0.3 (2):
KIF2A DIMT1

UMLS: C0546878
